# SERKAL syndrome

Organism: Homo sapiens
Source: GenCC gene-disease validity submissions

Genes (1):
- WNT4 (Wnt family member 4): limited (autosomal recessive, Ambry Genetics); limited (unknown, Labcorp Genetics (formerly Invitae)) PMID:18179883; supportive (autosomal recessive, Orphanet) PMID:18179883; strong (autosomal recessive, G2P) PMID:18179883; 1 more

Identifier: MONDO:0012734
